Organism: Homo sapiens
Source: miEAA, miRWalk GO mature

microRNAs (14):
- hsa-miR-155-5p
- hsa-miR-181a-5p
- hsa-miR-93-5p
- hsa-miR-326
- hsa-miR-26b-5p
- hsa-miR-199a-5p
- hsa-miR-324-5p
- hsa-miR-663a
- hsa-miR-125b-5p
- hsa-miR-331-3p
- hsa-miR-1226-3p
- hsa-miR-199a-3p
- hsa-miR-338-3p
- hsa-miR-335-5p

microRNA set: GO0033687 osteoblast proliferation
